GO term: ribonuclease P activity
Species: Homo sapiens
Database: Gene Ontology annotations
Description: Catalysis of the endonucleolytic cleavage of RNA, removing 5' extra nucleotides from tRNA precursor.
Identifier: GO:0004526
Synonyms: RNase P; tRNA 5' leader endonuclease activity
Parent terms: is a tRNA-specific ribonuclease activity; is a RNA endonuclease activity producing 5'-phosphomonoesters, hydrolytic mechanism
Aspect: molecular function
Evidence codes: IBA biological aspect of ancestor; IDA direct assay; IEA electronic annotation; IPI physical interaction; TAS traceable author statement

Genes annotated directly (11):
- POP1 (POP1 ribonuclease P/MRP subunit): contributes to, IDA PMID:30454648; IDA PMID:8918471; IBA
- POP4 (POP4 ribonuclease P/MRP subunit): contributes to, IDA PMID:30454648
- POP5 (POP5 ribonuclease P/MRP subunit): contributes to, IDA PMID:30454648 | enables, IEA
- POP7 (POP7 ribonuclease P/MRP subunit): contributes to, IDA PMID:30454648
- PRORP (protein only RNase P catalytic subunit): enables, IDA PMID:25953853; IEA; IBA
- RPP14 (ribonuclease P/MRP subunit p14): contributes to, IDA PMID:30454648
- RPP21 (ribonuclease P subunit p21): contributes to, IDA PMID:30454648
- RPP25 (ribonuclease P/MRP subunit p25): contributes to, IDA PMID:30454648
- RPP30 (ribonuclease P/MRP subunit p30): contributes to, IDA PMID:30454648 | enables, TAS PMID:9630247
- RPP38 (ribonuclease P/MRP subunit p38): contributes to, IDA PMID:30454648; IBA
- RPP40 (ribonuclease P/MRP subunit p40): contributes to, IDA PMID:30454648; IBA | enables, TAS PMID:9630247

Genes annotated directly: enables, IEA (5):
- Homo sapiens (human) HSALNT0375532
- Homo sapiens (human) HSALNT0375533
- Homo sapiens (human) ncRNA
- Homo sapiens (human) ribonuclease P RNA component H1
- RPPH1 (ribonuclease P RNA component H1)

Complexes and other annotated entities (10):
- non-coding RNA: enables, IEA
- LHRI_LNC2040.2: enables, IEA
- LHRI_LNC2041.1: enables, IEA
- non-protein coding lnc-CCNB1IP1-1:4: enables, IEA
- Mitochondrial ribonuclease P complex: enables, IDA PMID:29880640
- Nucleolar ribonuclease P complex: enables, IPI PMID:30454648
- non-protein coding lnc-CCNB1IP1-1:5: enables, IEA
- ribonuclease P RNA component H1 (ENSG00000291788.1): enables, IEA
- HSALNT0079946: enables, IEA
- non-protein coding lnc-PDGFC-1:1: enables, IEA
